response to muramyl dipeptide
Homo sapiens, Harmonizome dataset GO Biological Process Annotations 2023

Any process that results in a change in state or activity of an organism (in terms of movement, secretion, enzyme production, gene expression, etc.) as a result of a muramyl dipeptide stimulus. Muramyl dipeptide is derived from peptidoglycan. (Gene Ontology, GO_0032495)

Link: http://amigo.geneontology.org/amigo/term/GO_0032495
Set type: biological process
Association: gene-biological process associations from curated gene annotations
Measurement: association by literature curation

Genes (13):
PTPN22 NOD2 ERBIN INAVA IRF5 VIM LDOC1 NOD1 CHMP5 ARHGEF2 TRIM41 NLRP1 RIPK2
